GO term: P-type monovalent copper transporter activity
Species: Schizosaccharomyces pombe
Database: Gene Ontology annotations
Description: Enables the transfer of a solute or solutes from one side of a membrane to the other according to the reaction: ATP + H2O + Cu+(in) = ADP + phosphate + Cu+(out).
Identifier: GO:0140581
Parent terms: is a copper ion transmembrane transporter activity; is a P-type ion transporter activity; is a ATPase-coupled monoatomic cation transmembrane transporter activity
Aspect: molecular function
Evidence codes: IBA biological aspect of ancestor; IEA electronic annotation

Genes annotated directly (1):
- ccc2 (Cu(2+) transporting ATPase Ccc2): enables, IEA; IBA
